regulation of actin filament bundle assembly
Mus musculus, Gene Ontology annotations

Any process that modulates the frequency, rate or extent of the assembly of actin filament bundles.

Identifier: GO:0032231
Synonyms: regulation of actin cable assembly
Parent terms: is a regulation of cellular component biogenesis; is a regulation of actin filament organization
Regulates: regulates actin filament bundle assembly
Child terms with annotated genes: negative regulation of actin filament bundle assembly (41); positive regulation of actin filament bundle assembly (70); regulation of stress fiber assembly (101)
Aspect: biological process
Evidence codes: IMP mutant phenotype

Genes annotated directly (1):
- Flna (filamin, alpha): involved in, IMP PMID:20713593

Further genes annotated to more specific terms (116):
Abl1, Actg1, Alms1, Apoa1, Arap1, Arhgap28, Arhgap6, Arhgef10, Arhgef10l, Arhgef15, Arhgef18, Arhgef5, Asap3, Bag4, Bbs4, Braf, Carmil1, Ccdc88a, Ccn2, Cd47, Cdc42, Cfl1, Cgnl1, Clasp1, Clasp2,
Coro2b, Cx3cl1, Dbn1, Dlc1, Epha1, Evl, F11r, Fermt2, Fhod1, Fhod3, Frmd7, Gpr65, Id1, Inpp5k, Itgb1bp1, Kank2, Kank3, Kank4, Kiss1r, Lima1, Limch1, Limk1, Lpar1, Map3k1, Met,
Mkks, Mtor, Mtss1, Myoc, Nf2, Nox4, Nrp1, Oaz3, Pak1, Pak2, Pdlim4, Pfn1, Pfn2, Pfn3, Pfn5, Phldb2, Pik3r1, Pik3r2, Plek, Ppfia1, Ppm1e, Ppm1f, Ppp1r9a, Prkcq, Prkn,
Ptger4, Pxn, Rab40b, Rac1, Rapgef3, Rgcc, Rhoa, Rhoc, Rhpn1, Rhpn2, Rock2, S100a10, S1pr1, Sdc4, Serpinf2, Sh3pxd2b, Shank1, Shank3, Smad3, Sorbs3, Stmn1, Swap70, Synpo, Synpo2, Synpo2l,
Tac1, Tacr1, Tacstd2, Tesk1, Tgfb3, Tgfbr1, Tjp1, Tmeff2, Tmsb15b2, Tpm1, Tsc1, Ttc8, Vil1, Was, Wasf2, Wnt4
